# CXCR1 chemokine receptor binding (GO:0045237)

Organism: Mus musculus
Source: miEAA, GO Annotations indirect mature

microRNAs (3):
- mmu-miR-15a-5p
- mmu-miR-29a-3p
- mmu-miR-758-3p
